Organism: Homo sapiens
Source: Harmonizome dataset COMPARTMENTS Curated Protein Localization Evidence Scores
Set type: cellular component
Association: protein-cellular component associations by integrating evidence from manual literature curation
Measurement: association by literature curation

Genes (25):
- DNAH5 (dynein axonemal heavy chain 5)
- DNAH9 (dynein axonemal heavy chain 9)
- RPGR (retinitis pigmentosa GTPase regulator)
- DNAI1 (dynein axonemal intermediate chain 1)
- RPGRIP1L (RPGRIP1 like)
- TPGS1 (tubulin polyglutamylase complex subunit 1)
- NPHP1 (nephrocystin 1)
- SOD1 (superoxide dismutase 1)
- TEKT2 (tektin 2)
- TEKT1 (tektin 1)
- ARL6 (ARF like GTPase 6)
- DNAH11 (dynein axonemal heavy chain 11)
- GRIK3 (glutamate ionotropic receptor kainate type subunit 3)
- LRRK2 (leucine rich repeat kinase 2)
- UHMK1 (U2AF homology motif kinase 1)
- DLG4 (discs large MAGUK scaffold protein 4)
- CDKL5 (cyclin dependent kinase like 5)
- GABARAPL1 (GABA type A receptor associated protein like 1)
- MAPK1 (mitogen-activated protein kinase 1)
- CANX (calnexin)
- MAP2K1 (mitogen-activated protein kinase kinase 1)
- ADA (adenosine deaminase)
- PQBP1 (polyglutamine binding protein 1)
- MAP2K4 (mitogen-activated protein kinase kinase 4)
- KLHL17 (kelch like family member 17)

Gene set: cell projection cytoplasm
All of the contents of a cell projection, excluding the plasma membrane surrounding the projection. (Gene Ontology, GO_0032838)
